negative regulation of thioredoxin peroxidase activity by peptidyl-threonine phosphorylation (GO:1903125)
Homo sapiens, miEAA, GO Annotations indirect mature

microRNAs (4):
hsa-miR-205-5p, hsa-miR-335-5p, hsa-miR-582-3p, hsa-miR-582-5p
